Organism: Xenopus laevis
Source: Alliance of Genome Resources disease annotations
Evidence codes: IEA electronic annotation

Associated genes (1):
- trim32.L (tripartite motif containing 32 L homeolog): implicated via orthology, IEA based on TRIM32 (Hsa)

Disease: autosomal recessive limb-girdle muscular dystrophy type 2H
An autosomal recessive limb-girdle muscular dystrophy that has material basis in mutation in the gene encoding tripartite motif-containing protein-32 (TRIM32) on chromosome 9q.
Identifier: DOID:0110282
Synonyms: LGMD2H; LGMDR8; limb-girdle muscular dystrophy due to TRIM32 deficiency; limb-girdle muscular dystrophy type 2H; muscular dystrophy Hutterite type; sarcotubular myopathy
Parent terms: is a autosomal recessive limb-girdle muscular dystrophy
